GO term: negative regulation of canonical NF-kappaB signal transduction
Species: Xenopus laevis
Database: Gene Ontology annotations
Description: Any process that stops, prevents, or reduces the frequency, rate or extent of a canonical NF-kappaB signaling cascade.
Identifier: GO:0043124
Synonyms: down regulation of I-kappaB kinase/NF-kappaB cascade; down-regulation of I-kappaB kinase/NF-kappaB cascade; downregulation of I-kappaB kinase/NF-kappaB cascade; inhibition of I-kappaB kinase/NF-kappaB cascade; negative regulation of I-kappaB kinase/NF-kappaB cascade; negative regulation of I-kappaB kinase/NF-kappaB signaling
Parent terms: is a regulation of canonical NF-kappaB signal transduction; is a negative regulation of intracellular signal transduction
Regulates: negatively regulates canonical NF-kappaB signal transduction
Aspect: biological process
Evidence codes: IEA electronic annotation; ISS sequence or structural similarity

Genes annotated directly (3):
- prmt2.L (protein arginine methyltransferase 2 L homeolog): acts upstream of or within, ISS
- usp10.L (ubiquitin specific peptidase 10 L homeolog): acts upstream of or within, ISS
- usp10.S (ubiquitin specific peptidase 10 S homeolog): acts upstream of or within, ISS

Genes annotated directly: acts upstream of or within, IEA (7):
nfkbil1.L, nkiras1.S, nkiras2.L, tank.L, tank.S, tbk1l.L, tbk1l.S
